# TAS2R9

Organism: Homo sapiens
Source: miEAA, miRTarBase mature

microRNAs (1):
- hsa-miR-26b-5p
